Gene set: decreased susceptibility to viral infection
Species: Mus musculus (genes given as human orthologs)
Database: Harmonizome dataset MPO Gene-Phenotype Associations
Description: reduced likelihood that an organism will develop ill effects from a viral infection or from components of or toxins produced by a virus (Mammalian Phenotype Ontology, MP_0002410)
Link: http://www.informatics.jax.org/searches/Phat.cgi?id=MP:0002410
Set type: phenotype
Association: gene-phenotype associations from phenotyping studies of knockout mice
Measurement: association by various assays depending on phenotype

Genes (46):
- APOBEC3B (apolipoprotein B mRNA editing enzyme catalytic subunit 3B)
- CCL3L3 (C-C motif chemokine ligand 3 like 3)
- CCR1 (C-C motif chemokine receptor 1)
- CCR5 (C-C motif chemokine receptor 5)
- CD200R1 (CD200 receptor 1)
- CD274 (CD274 molecule)
- CEACAM1 (CEA cell adhesion molecule 1)
- CLEC4G (C-type lectin domain family 4 member G)
- CXCR3 (C-X-C motif chemokine receptor 3)
- CXCR4 (C-X-C motif chemokine receptor 4)
- DDIT3 (DNA damage inducible transcript 3)
- DGKZ (diacylglycerol kinase zeta)
- DHX58 (DExH-box helicase 58)
- DICER1 (dicer 1, ribonuclease III)
- DMD (dystrophin)
- FGL2 (fibrinogen like 2)
- GAB2 (GRB2 associated binding protein 2)
- GRB2 (growth factor receptor bound protein 2)
- HAVCR2 (hepatitis A virus cellular receptor 2)
- IL1B (interleukin 1 beta)
- JCHAIN (joining chain of multimeric IgA and IgM)
- KHSRP (KH-type splicing regulatory protein)
- KLRK1 (killer cell lectin like receptor K1)
- MBP (myelin basic protein)
- MMP9 (matrix metallopeptidase 9)
- MST1R (macrophage stimulating 1 receptor)
- MX1 (MX dynamin like GTPase 1)
- NCF1 (neutrophil cytosolic factor 1)
- NCR1 (natural cytotoxicity triggering receptor 1)
- NFKB1 (nuclear factor kappa B subunit 1)
- OASL (2'-5'-oligoadenylate synthetase like)
- PADI4 (peptidyl arginine deiminase 4)
- PELI3 (pellino E3 ubiquitin protein ligase family member 3)
- PIAS1 (protein inhibitor of activated STAT 1)
- PLCB2 (phospholipase C beta 2)
- PLP1 (proteolipid protein 1)
- SOCS1 (suppressor of cytokine signaling 1)
- SPP1 (secreted phosphoprotein 1)
- STAT6 (signal transducer and activator of transcription 6)
- TICAM1 (TIR domain containing adaptor molecule 1)
- TLR2 (toll like receptor 2)
- TLR3 (toll like receptor 3)
- TLR4 (toll like receptor 4)
- TNFRSF10A (TNF receptor superfamily member 10a)
- TRAFD1 (TRAF-type zinc finger domain containing 1)
- USP21 (ubiquitin specific peptidase 21)
